TBX10 (T-box transcription factor 10)
Homo sapiens, ChEA3 tissue library, lymphatic

Content: genes co-expressed with the factor in samples of this tissue

Co-expressed genes (300):
MEF2B, ACY3, SH2B2, CTPS2, MS4A12, MAP3K7CL, SRMS, USP2, PRKCD, PXDNL, FANCA, VCX, XXBAC-BPG248L24.10, SNX8, RASGRF1, RGS13, RP11-514P8.6, DEF8, XKRX, SPMIP7, GALNT14, RP11-583F2.6, ACTL8, WEE1, GNG8,
PRKRIP1, HLA-DMA, DENND6B, AC011515.2, LCE1B, WNT10A, SERPINA9, TARS2, RBMXL2, KCNJ11, MAGEA9B, LCE1E, AC090954.5, ANGPTL6, COX6CP2, NOL4, RP11-433C9.3, TBXT, IBSP, POU2AF2, ANKRD34B, VN1R9P, FTLP15, SEMA4A, NEUROG2,
FRMPD3, RP11-1137G4.4, RBMY1A3P, TAS2R2, SERPINA12, NKX6-3, LIPI, TMEM132B, BTNL2, RGS21, AC125634.1, IGHVII-60-1, MYBPC1, IRAG2, APOBEC1, CTD-2557P19.4, CD40, CCDC110, VDAC1P9, RP11-49G2.4, LSM8, GRHPR, RASSF4, TTLL3, GTSF1,
IGLJ5, LSAMP, BPNT1, TRBV29OR9-2, ARX, CT45A5, DCAF13P1, MNX1, FAM163B, HOXC4, TEX19, GNG13, DTX1, HIRAP1, RP11-349G13.2, CAMK2B, RP4-800G7.2, CHDH, TBL1YP1, SLC10A3, LINC03040, RP11-122L4.2, AC024937.6, CCDC85A, AMH,
SDR16C5, IGLJ1, CTA-313A17.2, PTPN5, TNFRSF17, AICDA, DUSP29, CD83, BIK, XIRP1, RP11-1053O12.1, MC4R, RP11-141C7.3, HRH3, BTNL9, MYL5, RASA4, TTC41P, NPIPB11, LRGUK, ROBO2, CTNNA2, IGHD3-16, HLA-DMB, RP11-532L16.1,
DUSP8P2, IGLV3-7, AJ239321.3, CT45A3, FBXO41, HLA-DRA, PMS2CL, CT45A10, MYBPH, RP1-20I3.3, RP11-252A24.8, ESPNP, CBLN3, RPL32P9, NLRP11, PHF6, ATP8A2P1, IFI30, MCOLN2, TCF3, AC013403.13, CHRNA1, TCF24, HLA-DPA3, PARP1,
IL37, KREMEN2, PIP, DOK3, ZSCAN5B, DMP1, MGARP, HIGD1AP10, MTCL1P1, ZNF215, MYADML2, ERICH2, AC010141.8, VOPP1, TOR3A, PFDN6, ENTREP2, RFTN1, RP1-151B14.9, CTD-2318O12.1, BARX2, BNIP3P6, ESPNL, TEKT5, NMU,
TMBIM7P, WNT2, PSMC1P5, MMP11, REPIN1, SCN4A, PES1P2, ALOX15, RP11-811O14.1, RP11-680E19.2, GUCA1A, CTSLP2, RP11-120K18.3, HLA-DOB, CTAG2, RP11-420C9.1, UPK3BL1, MACROD2, CCDC140, CCL17, RP11-673C5.1, DUSP8P1, OR2B6, CEND1, LRRC9,
TEX29, SYVN1, ADAM2, CYB561A3, RP11-435I10.3, ZMIZ2, ELL3, FAM194C, RP11-486O13.5, CTB-52I2.3, SULT1C2, SPATC1, BRINP3, RASA4B, ZNF511, MGAT2P2, SERPINA2, RELL2, BNIP3P7, CFAP20DC, MMP3, FAM186B, CTD-2045M21.1, MZB1, QSOX2,
SNAPC4, PYCR2, TSPAN33, VARS2, C21orf58, EML6, LCE1C, EDDM3B, HLA-DRB1, SH3GL2, RECQL5, IGLVIVOR22-1, MAGEB6, ANAPC7, MANSC4, RP11-359P18.1, NAPSB, RP1-161N10.1, RAB15, FBP2, BNIP3P2, DDX11, IL18, GTF2IP23, IL13RA2,
IGLC4, RP11-927P21.8, SLC6A5, BIRC7, NR1H3, RP11-29H23.7, RP11-216P6.2, DNAJC5B, RP11-228G3.1, SLC2A5, RP11-64C12.3, IL4R, BNIP3P3, FABP6, RUMY4, ZNF603P, SLC25A5, TRIM26, CA10, MAG, LA16C-13E4.3, GET4, MGAT2P1, HLA-DOA, RPL23AP94,
RP11-551L14.7, PSKH2, NUGGC, SERPINB10, TRAF4, IGLJ4, RASSF6, DCANP1, ZNF672, DGKB, RPS6P23, RP11-125A15.3, SLC2A6, AC098828.3, NSUN5P2, RASAL1, CTXN3, NUDT1, RHEX, RUMY1, CTSZ, SLC6A7, TNFSF13, MUCL3, HNRNPA1P27
